Disease: autosomal dominant intellectual developmental disorder 36
Species: Caenorhabditis elegans
Database: Alliance of Genome Resources disease annotations
Description: An autosomal dominant intellectual developmental disorder that has material basis in an autosomal dominant mutation of the PPP2R1A gene on chromosome 19q13.41.
Identifier: DOID:0070066
Synonyms: autosomal dominant mental retardation 36; autosomal dominant non-syndromic intellectual disability 36; HJS2; Houge-Janssens syndrome 2; MICROCEPHALY-CORPUS CALLOSUM HYPOPLASIA-INTELLECTUAL DISABILITY-FACIAL DYSMORPHISM SYNDROME; MRD36
Parent terms: is a autosomal dominant intellectual developmental disorder; is a Houge-Janssens Syndrome
Evidence codes: IEA electronic annotation

Associated genes (1):
- paa-1 (putative serine/threonine-protein phosphatase PP2A regulatory subunit): implicated via orthology, IEA based on PPP2R1A (Hsa)
